Gene set: hemoglobin
Organism: Homo sapiens
Source: Harmonizome dataset GeneRIF Biological Term Annotations
Set type: biological term
Association: gene-biological term associations from literature-supported statements describing functions of genes
Measurement: association by literature curation

Genes (88):
- ABCA1 (ATP binding cassette subfamily A member 1)
- ACE (angiotensin I converting enzyme)
- ADIPOQ (adiponectin, C1Q and collagen domain containing)
- AGT (angiotensinogen)
- AHSP (alpha hemoglobin stabilizing protein)
- AIF1 (allograft inflammatory factor 1)
- ALAS2 (5'-aminolevulinate synthase 2)
- ALB (albumin)
- AMBP (alpha-1-microglobulin/bikunin precursor)
- APOE (apolipoprotein E)
- AQP8 (aquaporin 8)
- ASXL1 (ASXL transcriptional regulator 1)
- BCL11A (BCL11 transcription factor A)
- CD163 (CD163 molecule)
- CD59 (CD59 molecule (CD59 blood group))
- CDKAL1 (CDKAL1 threonylcarbamoyladenosine tRNA methylthiotransferase)
- CHI3L1 (chitinase 3 like 1)
- CRYAB (crystallin alpha B)
- CXCL8 (C-X-C motif chemokine ligand 8)
- CXXC4 (CXXC finger protein 4)
- CYGB (cytoglobin)
- DPP4 (dipeptidyl peptidase 4)
- DRD2 (dopamine receptor D2)
- EGLN1 (egl-9 family hypoxia inducible factor 1)
- EIF2S1 (eukaryotic translation initiation factor 2 subunit alpha)
- ELANE (elastase, neutrophil expressed)
- EPAS1 (endothelial PAS domain protein 1)
- EPO (erythropoietin)
- F3 (coagulation factor III, tissue factor)
- FAS (Fas cell surface death receptor)
- FDFT1 (farnesyl-diphosphate farnesyltransferase 1)
- FLT1 (fms related receptor tyrosine kinase 1)
- FLT4 (fms related receptor tyrosine kinase 4)
- FN3K (fructosamine 3 kinase)
- FUT8 (fucosyltransferase 8)
- HAMP (hepcidin antimicrobial peptide)
- HBA1 (hemoglobin subunit alpha 1)
- HBA2 (hemoglobin subunit alpha 2)
- HBB (hemoglobin subunit beta)
- HBD (hemoglobin subunit delta)
- HBE1 (hemoglobin subunit epsilon 1)
- HBG1 (hemoglobin subunit gamma 1)
- HBG2 (hemoglobin subunit gamma 2)
- HBS1L (HBS1 like translational GTPase)
- HK1 (hexokinase 1)
- HMOX1 (heme oxygenase 1)
- HP (haptoglobin)
- HPR (haptoglobin-related protein)
- HPX (hemopexin)
- ICAM1 (intercellular adhesion molecule 1)
- IGF1 (insulin like growth factor 1)
- ITPA (inosine triphosphatase)
- JAK2 (Janus kinase 2)
- KIT (KIT proto-oncogene, receptor tyrosine kinase)
- KITLG (KIT ligand)
- KLF1 (KLF transcription factor 1)
- LAMA5 (laminin subunit alpha 5)
- LEP (leptin)
- LGALS3 (galectin 3)
- LRP5 (LDL receptor related protein 5)
- LTF (lactotransferrin)
- MB (myoglobin)
- MGLL (monoglyceride lipase)
- MMP2 (matrix metallopeptidase 2)
- MMP9 (matrix metallopeptidase 9)
- NOS2 (nitric oxide synthase 2)
- PF4 (platelet factor 4)
- PLA1A (phospholipase A1 member A)
- PON1 (paraoxonase 1)
- POU5F1 (POU class 5 homeobox 1)
- PPARA (peroxisome proliferator activated receptor alpha)
- PRDX2 (peroxiredoxin 2)
- PRKCA (protein kinase C alpha)
- PRKCZ (protein kinase C zeta)
- PRTN3 (proteinase 3)
- RETN (resistin)
- SCARB1 (scavenger receptor class B member 1)
- SLC22A1 (solute carrier family 22 member 1)
- SOST (sclerostin)
- TERT (telomerase reverse transcriptase)
- TMPRSS6 (transmembrane serine protease 6)
- TNF (tumor necrosis factor)
- TNFRSF1A (TNF receptor superfamily member 1A)
- TPMT (thiopurine S-methyltransferase)
- TPSAB1 (tryptase alpha/beta 1)
- VCAM1 (vascular cell adhesion molecule 1)
- VDR (vitamin D receptor)
- VEGFA (vascular endothelial growth factor A)
